# phospholipid-translocating ATPase complex

Organism: Saccharomyces cerevisiae S288C
Source: Gene Ontology annotations
Aspect: cellular component
Evidence codes: IEA electronic annotation; IPI physical interaction; NAS non-traceable author statement

A protein complex that functions as a phospholipid-translocating P-Type ATPase.

Genes annotated directly (7):
- CDC50 (aminophospholipid translocase regulatory protein CDC50): part of, NAS PMID:16452632
- DNF1 (aminophospholipid-translocating P4-type ATPase DNF1): part of, IPI with LEM3 PMID:15090616; IPI PMID:16600184; IEA
- DNF2 (aminophospholipid-translocating P4-type ATPase DNF2): part of, IPI PMID:16600184; IEA
- DNF3 (aminophospholipid-translocating P4-type ATPase DNF3): part of, IPI PMID:22791719
- DRS2 (aminophospholipid-translocating P4-type ATPase DRS2): part of, NAS PMID:16452632
- LEM3 (Lem3p): part of, IPI with DNF1 PMID:15090616; IPI PMID:16600184
- YNR048W (putative aminophospholipid translocase regulatory protein): part of, IPI PMID:22791719

Identifier: GO:1990531
Synonyms: aminophospholipid translocase complex; APLT complex; P4-ATPase complex; phospholipid flippase complex
Parent terms: is a transporter complex
Child terms with annotated genes: Cdc50p-Drs2p complex (2)
